Organism: Homo sapiens
Source: miEAA, GO Annotations indirect mature

microRNAs (240):
hsa-miR-145-5p, hsa-miR-19a-3p, hsa-miR-4693-5p, hsa-miR-382-5p, hsa-miR-1294, hsa-miR-6884-3p, hsa-let-7b-5p, hsa-miR-4318, hsa-miR-4260, hsa-miR-491-5p, hsa-miR-7113-5p, hsa-miR-1238-5p, hsa-miR-889-5p, hsa-miR-1248, hsa-miR-422a, hsa-let-7g-5p, hsa-miR-30c-5p, hsa-miR-6804-5p, hsa-miR-5187-5p, hsa-miR-196a-5p, hsa-miR-548ap-3p, hsa-miR-765, hsa-miR-151a-5p, hsa-miR-5196-5p, hsa-miR-4662b,
hsa-miR-429, hsa-miR-1260b, hsa-miR-423-3p, hsa-miR-4677-3p, hsa-miR-612, hsa-miR-3616-3p, hsa-miR-1304-5p, hsa-miR-186-5p, hsa-miR-20a-5p, hsa-miR-4432, hsa-miR-7-5p, hsa-miR-1289, hsa-miR-30e-3p, hsa-miR-3175, hsa-miR-6825-5p, hsa-miR-148a-5p, hsa-miR-495-5p, hsa-miR-455-3p, hsa-miR-1257, hsa-miR-149-3p, hsa-miR-454-3p, hsa-miR-3666, hsa-miR-106b-5p, hsa-miR-4263, hsa-miR-4426,
hsa-miR-19b-2-5p, hsa-miR-19b-1-5p, hsa-miR-487b-3p, hsa-miR-615-3p, hsa-miR-6757-5p, hsa-miR-4316, hsa-let-7d-5p, hsa-miR-6883-5p, hsa-miR-26a-5p, hsa-miR-892a, hsa-miR-1255a, hsa-miR-1285-3p, hsa-miR-4441, hsa-miR-29b-3p, hsa-miR-4518, hsa-miR-125b-5p, hsa-miR-8065, hsa-miR-4668-5p, hsa-miR-324-3p, hsa-miR-548aa, hsa-miR-4671-3p, hsa-miR-4745-5p, hsa-let-7f-5p, hsa-miR-30d-5p, hsa-miR-184,
hsa-miR-92a-3p, hsa-miR-513c-5p, hsa-miR-940, hsa-miR-622, hsa-miR-296-3p, hsa-miR-371a-3p, hsa-miR-877-5p, hsa-miR-1266-5p, hsa-miR-5003-3p, hsa-miR-514b-5p, hsa-miR-34a-3p, hsa-miR-653-3p, hsa-miR-221-3p, hsa-miR-3678-3p, hsa-miR-3157-5p, hsa-miR-769-5p, hsa-miR-5197-5p, hsa-miR-185-5p, hsa-miR-4267, hsa-miR-2054, hsa-miR-599, hsa-miR-4797-5p, hsa-miR-301b-3p, hsa-miR-378c, hsa-miR-4747-5p,
hsa-let-7c-5p, hsa-miR-320a-3p, hsa-miR-6507-3p, hsa-miR-23a-3p, hsa-miR-939-5p, hsa-miR-125a-5p, hsa-miR-135a-5p, hsa-miR-6860, hsa-miR-365b-3p, hsa-miR-26b-5p, hsa-miR-24-3p, hsa-miR-4762-5p, hsa-miR-4266, hsa-miR-941, hsa-miR-4746-3p, hsa-miR-29a-3p, hsa-miR-3919, hsa-miR-222-3p, hsa-miR-2467-3p, hsa-miR-3133, hsa-miR-18a-3p, hsa-miR-548ad-3p, hsa-miR-516a-5p, hsa-miR-423-5p, hsa-miR-377-5p,
hsa-miR-4779, hsa-miR-196b-5p, hsa-miR-31-5p, hsa-miR-4259, hsa-miR-148a-3p, hsa-miR-7854-3p, hsa-miR-30a-3p, hsa-miR-4738-3p, hsa-miR-130a-3p, hsa-miR-6753-5p, hsa-miR-100-5p, hsa-miR-148b-5p, hsa-miR-302a-5p, hsa-miR-92a-2-5p, hsa-miR-6499-3p, hsa-miR-451a, hsa-miR-92a-1-5p, hsa-miR-3671, hsa-miR-4680-5p, hsa-miR-3150a-3p, hsa-miR-4270, hsa-miR-181b-5p, hsa-miR-548t-3p, hsa-miR-34b-5p, hsa-miR-1278,
hsa-miR-1277-5p, hsa-miR-4699-3p, hsa-miR-486-3p, hsa-miR-3159, hsa-miR-586, hsa-miR-4691-3p, hsa-miR-4510, hsa-miR-449c-5p, hsa-miR-5189-5p, hsa-miR-17-5p, hsa-let-7e-5p, hsa-miR-9500, hsa-let-7i-5p, hsa-miR-30d-3p, hsa-let-7a-5p, hsa-miR-34a-5p, hsa-miR-195-3p, hsa-miR-33b-5p, hsa-miR-6081, hsa-miR-4302, hsa-miR-373-3p, hsa-miR-130b-3p, hsa-miR-212-3p, hsa-miR-6754-5p, hsa-miR-4758-5p,
hsa-miR-30e-5p, hsa-miR-1255b-5p, hsa-miR-99a-5p, hsa-miR-4295, hsa-miR-2682-5p, hsa-miR-4457, hsa-miR-6086, hsa-miR-5011-5p, hsa-miR-126-5p, hsa-miR-320b, hsa-miR-1827, hsa-miR-1287-5p, hsa-miR-21-5p, hsa-miR-33a-5p, hsa-miR-323a-3p, hsa-miR-4289, hsa-miR-4728-5p, hsa-miR-6763-5p, hsa-miR-4519, hsa-miR-8074, hsa-miR-92b-3p, hsa-miR-16-5p, hsa-miR-301a-3p, hsa-miR-211-3p, hsa-miR-4481,
hsa-miR-16-2-3p, hsa-miR-1296-3p, hsa-miR-365a-3p, hsa-miR-449a, hsa-miR-155-5p, hsa-miR-93-5p, hsa-miR-34b-3p, hsa-miR-125a-3p, hsa-miR-6785-5p, hsa-miR-34c-5p, hsa-miR-25-5p, hsa-miR-512-5p, hsa-miR-135b-5p, hsa-miR-335-5p, hsa-miR-25-3p, hsa-miR-1227-5p, hsa-miR-3187-5p, hsa-miR-548au-3p, hsa-miR-760, hsa-miR-744-5p, hsa-miR-4799-5p, hsa-miR-4695-5p, hsa-miR-6765-5p, hsa-miR-4647, hsa-miR-424-3p,
hsa-miR-561-3p, hsa-miR-494-3p, hsa-miR-4724-5p, hsa-miR-98-5p, hsa-miR-378a-3p, hsa-miR-576-5p, hsa-miR-655-5p, hsa-miR-1343-5p, hsa-miR-375-3p, hsa-miR-583, hsa-miR-510-5p, hsa-miR-129-2-3p, hsa-miR-196a-3p, hsa-miR-5690, hsa-miR-3144-5p

microRNA set: positive regulation of intrinsic apoptotic signaling pathway by p53 class mediator (GO:1902255)
